GO term: determination of liver left/right asymmetry
Species: Bos taurus
Database: Gene Ontology annotations
Description: Determination of the asymmetric location of the liver with respect to the left and right halves of the organism.
Identifier: GO:0071910
Parent terms: is a determination of left/right symmetry; part of liver development
Aspect: biological process
Evidence codes: IEA electronic annotation

Genes annotated directly (3):
- CCDC40 (coiled-coil domain 40 molecular ruler complex subunit): involved in, IEA
- NPHP3 (nephrocystin 3): involved in, IEA
- DNAAF1 (dynein axonemal assembly factor 1): involved in, IEA
